Organism: Mus musculus
Source: miEAA, GO Annotations indirect mature

microRNAs (7):
mmu-miR-1191a, mmu-miR-20a-5p, mmu-miR-92a-3p, mmu-miR-694, mmu-miR-203-3p, mmu-miR-3061-3p, mmu-miR-1948-3p

microRNA set: ectoderm and mesoderm interaction (GO:0007499)
